Organism: Rattus norvegicus
Source: Rat Genome Database disease ontology annotations
Evidence codes: ISO sequence orthology

Genes annotated directly (2):
- Mcm9 (minichromosome maintenance 9 homologous recombination repair factor): ISO from ClinVar PMID:25741868
- Fmr1 (fragile X messenger ribonucleoprotein 1): ISO from OMIM; ISO PMID:22470123; ISO from ClinVar PMID:25741868

Disease: primary ovarian insufficiency 1
A primary ovarian insufficiency that has material basis in premutations in the FMR1 gene on chromosome Xq27.3, within a region defined as POF1 (Xq26-q28).
Identifier: DOID:0080857
Synonyms: FMR1-related primary ovarian insufficiency; fragile X-associated primary ovarian insufficiency; Fragile X Premature Ovarian Failure; POF1; premature ovarian failure 1
Parent terms: is a X-linked monogenic disease; is a primary ovarian insufficiency
